Organism: Homo sapiens
Source: Harmonizome dataset TargetScan Predicted Nonconserved microRNA Targets
Set type: microRNA
Association: target gene-microRNA associations predicted using nonconserved miRNA seed sequences
Measurement: association by computational motif search

Genes (487):
UCHL5, ZNF225, RAD52, L3MBTL2, CLLU1, ZFP28, MYH13, DTD1, OR4N4, SPINK13, ENSA, IFT70B, S100A7A, IBTK, PAK2, ILDR2, KCTD6, SLCO1A2, IL3, NABP2, TTC31, ZNF568, MAGEB2, SLC35E3, BCL2L10,
KIAA0930, PIN4, DRAM1, AGR2, ARAP2, TACR3, ZNF20, NRARP, TDG, ASB5, BCL2, NSG1, SNCA, PRPF40B, UXS1, RXRA, ARHGEF28, AGPAT4, CMTM4, ZBTB40, TRAF2, ZSWIM3, ANKS4B, TNFSF11, KDM4D,
FAM149A, ADAM9, AK2, MTHFS, B3GNT7, ANKLE2, CEPT1, ST20-MTHFS, YIPF6, ZBTB8B, PATE2, TCF24, CCSAP, TRIM56, TIMM21, MXI1, FUS, PIK3AP1, VOPP1, CLCNKA, ABCD4, ADI1, CLCNKB, ME3, ZFR,
SLC30A9, PLA2G7, EIF4B, TLE1, ZNF280B, MAL2, ZIM2, BMP7, SYT4, EFTUD2, PRRG1, P4HA2, ZNF263, SEC61G, C10orf88, PTPRC, DHRSX, PDE4D, GSK3B, PDE1A, CTNND2, TPK1, ZNF624, TBX18, MACROH2A1,
ATXN2L, FZD2, SECISBP2L, LIN28B, MAF, TREM1, SPAG7, FOSB, STX2, POLR2D, RNF145, PCDH17, PDGFB, SIGLEC15, NOMO1, NOMO2, MEOX2, PTH2R, ASB4, TSTD3P, DPH5, FBLIM1, NUDT13, INMT, GOLM1,
FBXO9, PDE7B, OPHN1, RIDA, IER3, GALNT10, CUL2, SPN, VAPA, ANGPTL2, KIAA0825, CENPS, ZNF322, SSBP3, ADAR, SLC34A1, DDX5, POFUT1, SELE, ANKDD1A, C8orf33, TMEM185A, BFAR, AK5, DSC3,
ZNF548, GLDC, OPALIN, CYSLTR2, P2RY13, TIA1, ZNF684, ZNF322P1, WNT10B, MATN1, ZNF519, DLX6, ALKBH6, GPR143, CADM1, DNAAF10, TMEFF1, CACNB4, TNS1, STAT5B, MEGF8, SMIM17, TBC1D30, TRIT1, SLC1A3,
RRAGD, CLCN6, MSANTD3-TMEFF1, NOAZFP, SIAH3, TMEM170B, ZNF518A, FAM222B, ZKSCAN5, IRAK4, BET1L, LACC1, C1orf116, LPCAT1, BRD3, GAB3, METTL4, FAM241B, ENO4, FKBP14, ERN1, SCAND3, COG2, SAMSN1, COL5A2,
CYP20A1, SHMT1, SMYD4, ZNF605, KAT2A, ITGAM, RGS3, DCAF12, ZNF117, SVOPL, MC2R, PABIR2, LPAR1, PARP9, MAP3K7CL, PCSK5, CYB5R1, PTER, SPART, POC1B, TM6SF1, DPYD, NAPB, CDC42, MYLK2,
MMS22L, TRIM38, NEURL1B, GXYLT1, SP140, RGMA, COMMD9, WDR20, RPN1, CHM, DTNBP1, DMRTC2, ANLN, SLC45A2, JPH3, MPPED2, AKIRIN1, XPO7, NAP1L5, MYNN, PGM5, MMAB, TTLL4, PYCR1, DSC2,
KIAA1217, SOX21, FAM153CP, ZNF329, GSTM4, ERMP1, UBE4A, CCDC141, SYT6, AUTS2, SLC5A1, LAMP5, TSPAN4, PCDH20, PHLPP2, PHIP, MICU1, SLC17A8, GPR63, TXNDC15, SPINT2, UTP15, QTRT2, PGR, UBL4A,
FBXL20, NTM, GOPC, MNX1, C12orf43, ADORA2A, NRG1, CLDN1, TRERF1, CSMD1, GSTA4, CMYA5, EIF2S1, POLR3A, FAT2, PABIR3, NTN4, RASA1, ZNF606, SLC35F2, LATS2, CCER1, TM2D3, RPP38-DT, NRF1,
DNAJC28, GCM2, LRP8, ZNF438, ARMC8, NHERF2, SAMD7, RIMOC1, NOP10, TRMT6, C6orf47, PRRT1, PPM1K, OAS3, MAP1LC3B, RPL36A, TMEM200A, ZPR1, ARL5A, ZNF705D, COL4A6, NPAP1, PPP3R1, NKX2-2, STK10,
MID1IP1, GPR176, PRAME, CFAP418, PTCD3, ANGPTL1, DELE1, RRM2, CXCL5, ZNF793, LRP4, MFN2, DIPK1C, DMRTC1B, VAX2, ZBTB42, CEP41, H2AJ, DMRTC1, OTP, OPTN, KCTD18, TDRD6, KLF15, RBP1,
HYCC2, DNMT1, COPS8, TIMMDC1, MEX3A, FAM161A, TFCP2L1, DNHD1, CAMK2D, B3GNT3, NMNAT2, RPS6KB1, UBE2G2, CDKL2, OSCP1, TJP2, LYPLAL1, RGS4, NSD2, ZNF501, SRCIN1, KCTD16, TXNDC5, GPRIN1, BATF2,
TRAPPC6B, SYNPO2L, ARL17A, KDM2B, ZNF778, IST1, SENP5, CPT1C, PAGR1, TBX5, FAM153A, TSN, TMEM179, PLAU, GNGT2, NUP43, ZNF57, POF1B, C5orf24, CHST4, ZNF25, RAB11FIP1, HNF4A, CPSF7, DIPK1B,
B3GALNT2, ZNF285, HOXA1, OSBPL8, ZNF462, LASP1, INSIG1, DNAJC9, SSR1, WDR36, PLEKHM1, EPM2AIP1, TMED3, FHOD1, SH3KBP1, SSR3, MARK3, SOHLH1, ABCB10, RSBN1, ATF6B, IL33R, DDX3Y, ANTXR1, CMIP,
KIF9, TMBIM6, ZNF705A, SRP19, MYORG, SLC6A19, TXNRD3, PIGK, SCARB2, ALCAM, SUSD6, ZNF697, IL15RA, WIPI1, BIRC3, TMT1A, LOC100287036, MEF2D, CELF4, CELF1, SLC30A8, SNAP25, CASP3, ZNF230, UPF3A,
CHRNB4, EPHB3, MEX3C, CHRM1, SUFU, NUBPL, ZNF273, SLC25A26, CCDC90B, RTN4RL1, POLR2J3, FBXO31, SPRR4, LPAR4, MMP1, NUP50, AASDH, SLC16A1, SEC23B, TM9SF3, TTC39C, HDAC7, PFAS, PRDM10, LIMD1,
GLG1, KLF17, GNB5, TMEM215, TDRKH, ACSL4, SLC39A10, UBQLN3, SLC38A10, RBM23, KCTD7, PLEKHB2

Gene list: hsa-miR-342-3p
Link: http://www.targetscan.org/cgi-bin/targetscan/vert_70/targetscan.cgi?mirg=hsa-miR-342-3p
